phosphoric diester hydrolase activity
Xenopus laevis, Gene Ontology annotations

Catalysis of the hydrolysis of a phosphodiester to give a phosphomonoester and a free hydroxyl group.

Identifier: GO:0008081
Parent terms: is a phosphoric ester hydrolase activity
Child terms with annotated genes: cyclic-nucleotide phosphodiesterase activity (26); phosphodiesterase I activity (2); C-type glycerophospholipase activity (19); D-type glycerophospholipase activity (8); sphingomyelin phosphodiesterase activity (6); protein adenylylhydrolase activity (2); glycerophosphocholine phosphodiesterase activity (2); glycerophosphocholine cholinephosphodiesterase activity (1); alkylglycerophosphoethanolamine phosphodiesterase activity (2); glycerophosphoinositol glycerophosphodiesterase activity (1); GPI-mannose ethanolamine phosphate phosphodiesterase activity (1); tyrosyl-DNA phosphodiesterase activity (1)
Aspect: molecular function
Evidence codes: IEA electronic annotation; ISS sequence or structural similarity

Genes annotated directly (1):
- enpp6.L (ectonucleotide pyrophosphatase/phosphodiesterase 6 L homeolog): enables, ISS

Genes annotated directly: enables, IEA (55):
gde1.L, gdpd1.L, gdpd1.S, gdpd2.L, gdpd4.L, gdpd4.S, gdpd5.S, gpcpd1.L, gpcpd1.S, mppe1.L, pde10a.L, pde10a.S, pde11a.S, pde1a.L, pde3b.L, pde3b.S, pde4a.S, pde4b.L, pde4b.S, pde4c.S, pde5a.S, pde6a.L, pde6b.L, pde7a.L, pde7a.S,
pde7b.L, pde7b.S, pde8a.L, pde8a.S, pde9a.S, plcb2.L, plcb3.L, plcb4.L, plcb4.S, plcd1.L, plcd1.S, plcd3.L, plcd3.S, plcd4.L, plcd4.S, plce1.L, plcg1.L, plcg1.S, plcg2.L, plch1.L, plch2.S, plcl1.L, plcl1.S, plcxd1.L, plcxd2.L,
plcxd2.S, smpd3.L, smpd3.S, smpd5l.S, tdp1.L

Further genes annotated to more specific terms (22):
- cnp.L (2',3'-cyclic nucleotide 3' phosphodiesterase L homeolog)
- cnp.S (2',3'-cyclic nucleotide 3' phosphodiesterase S homeolog)
- enpp2.L (ectonucleotide pyrophosphatase/phosphodiesterase 2 L homeolog)
- enpp2.S (ectonucleotide pyrophosphatase/phosphodiesterase 2 S homeolog)
- enpp3.L (ectonucleotide pyrophosphatase/phosphodiesterase 3 L homeolog)
- fan1.L (FANCD2/FANCI-associated nuclease 1 L homeolog)
- ficd.L (FIC domain containing L homeolog)
- ficd.S (FIC domain containing S homeolog)
- napepld.L (N-acyl phosphatidylethanolamine phospholipase D L homeolog)
- napepld.S (N-acyl phosphatidylethanolamine phospholipase D S homeolog)
- pde1b.S (phosphodiesterase 1B S homeolog)
- pde6g.S (phosphodiesterase 6G S homeolog)
- pde6h.L (phosphodiesterase 6H L homeolog)
- pde6h.S (phosphodiesterase 6H S homeolog)
- pld1.L (phospholipase D1 L homeolog)
- pld1.S (phospholipase D1 S homeolog)
- pld2.L (phospholipase D2 L homeolog)
- pld6.S (phospholipase D family member 6 S homeolog)
- smpd1.L (sphingomyelin phosphodiesterase 1 L homeolog)
- smpd4.L (sphingomyelin phosphodiesterase 4 L homeolog)
- smpdl3a.L (sphingomyelin phosphodiesterase acid-like 3A L homeolog)
- tdp2.S (tyrosyl-DNA phosphodiesterase 2 S homeolog)
